# PMC6210224 F11

Organism: Homo sapiens
Source: Enrichr library PFOCR Pathways 2023
Set type: genes read from a pathway figure of a published paper
Resource: https://pfocr.wikipathways.org/

Genes (12):
IFIT3 IFIT3B IFNL2 IFNL3 IRF3 IRF7 IRF9 MAVS OASL STAT1 STAT2 TRIM25

Study: PMC6210224
